# Primary peritoneal carcinoma

Organism: Homo sapiens
Source: Enrichr library DisGeNET
Set type: genes associated with a disease
Resource: https://www.disgenet.org

Genes (28):
BRCA2, PTEN, MIR497, NBR1, CXCL8, CHEK2, PSC, KLK10, PALB2, BARD1, MRE11, RAD50, MUC16, LSS, TP53, TSC1, BRCA1, BRIP1, SCARA3, NBN, MIR195, VEGFA, RAD51C, GNRH1, ERCC1,
RAD51, RAD51D, EGFR
